positive regulation of translation (GO:0045727)
Drosophila melanogaster, FlyEnrichr library GO Biological Process GeneRIF Predicted zscore

Set type: genes predicted for the term from their co-expression with genes already linked to it

Genes (32):
- Ada3 (transcriptional Adaptor 3)
- alpha-Cat (alpha Catenin)
- Apc2 (Adenomatous polyposis coli 2)
- Btk (Bruton tyrosine kinase)
- Cbp80 (cap binding protein 80)
- Cdc6 (Cell division cycle 6)
- Chro (Chromator)
- Cp190 (Centrosomal protein 190kD)
- CtBP (C-terminal Binding Protein)
- Dcp-1 (Death caspase-1)
- Delta (delta)
- ebi (ebi)
- ed (echinoid)
- exd (extradenticle)
- fz (frizzled)
- gro (groucho)
- Hel25E (Helicase at 25E)
- hpo (hippo)
- kuk (kugelkern)
- mbt (mushroom bodies tiny)
- MED24 (Mediator complex subunit 24)
- pea (peanuts)
- pzg (putzig)
- Sfmbt (Scm-related gene containing four mbt domains)
- shg (shotgun)
- Su(H) (Suppressor of Hairless)
- Su(var)3-9 (Suppressor of variegation 3-9)
- SuUR (Suppressor of Under-Replication)
- tgo (tango)
- Top2 (Topoisomerase 2)
- Utx (Utx histone demethylase)
- wls (wntless)
